Organism: Homo sapiens
Source: Alliance of Genome Resources disease annotations
Evidence codes: IAGP association of genotype and phenotype

Associated genes (1):
- RNU4-2 (RNA, U4 small nuclear 2): implicated, IAGP

Disease: ReNU syndrome
An autosomal dominant intellectual developmental disorder characterized by hypotonia, global developmental delay, severely impaired intellectual development with poor or absent speech, delayed walking or inability to walk, feeding difficulties with poor overall growth, seizures (in most), dysmorphic facial features, and brain anomalies, including ventriculomegaly, thin corpus callosum, and progressive white matter loss that has material basis in heterozygous mutation in the RNU4-2 gene on chromosome 12q24.
Identifier: DOID:0061190
Synonyms: NEDHAFA; NEURODEVELOPMENTAL DISORDER WITH HYPOTONIA, BRAIN ANOMALIES, DISTINCTIVE FACIES, AND ABSENT LANGUAGE; neurodevelopmental disorder with hypotonia, brain anomalies, distinctive facies, and absent language (NEDHAFA); RENU; RNU4-2-ASSOCIATED NEURODEVELOPMENTAL DISORDER
Parent terms: is a autosomal dominant intellectual developmental disorder; is a Facies; is a Language Development Disorders; is a Muscle Hypotonia
